# utilization of nitrogen source: decreased

Organism: Saccharomyces cerevisiae S288C
Source: Saccharomyces Genome Database phenotype annotations

The ability to utilize the specified compound as a source of nitrogen.

Genes whose perturbation gives this phenotype (2):
- ALT1 (alanine transaminase ALT1): null, classical genetics, alanine as nitrogen source PMID:19396236
- STB5 (Stb5p): null, classical genetics, slow growth on media containing urea, GABA, serine, threonine, or proline as sole nitrogen source PMID:11353088

Further genes annotated to more specific terms (24):
NPR2, UGA3, CAF20, LPD1, ARG82, PLC1, CHA1, DUR3, GDH2, PET8, EAP1, DAL81, GCV3, DAL82, MTM1, NPR1, PUT7, SHR3, FLX1, NPR3, FMP32, RIM15, HEM25, ORT1

Child terms with annotated genes: utilization of nitrogen source: decreased (glycine) (7); utilization of nitrogen source: decreased (L-serine) (1); utilization of nitrogen source: decreased (L-threonine) (1); utilization of nitrogen source: decreased (gamma-aminobutyrate) (2); utilization of nitrogen source: decreased (D-aspartic acid) (1); utilization of nitrogen source: decreased (D-glutamic acid) (1); utilization of nitrogen source: decreased (D-phenylalanine) (1); utilization of nitrogen source: decreased (serine) (1); utilization of nitrogen source: decreased (tryptophan) (1); utilization of nitrogen source: decreased (valine) (1); utilization of nitrogen source: decreased (proline) (6); utilization of nitrogen source: decreased (ammonium) (5); utilization of nitrogen source: decreased (urea) (4); utilization of nitrogen source: decreased (ammonium sulfate) (2); utilization of nitrogen source: decreased (ornithine) (1)
